Organism: Homo sapiens
Source: Enrichr library Rummagene kinases
Set type: gene sets mined from supplementary tables of open-access papers
Resource: https://rummagene.com/

Genes (13):
IL6 CREB3L3 CLDN1 IGFBP4 CLDN2 OCLN CLDN3 IGFBP1 IGFBP5 CLDN8 CLDN5 TJP1 IGF1R

Set: PMC10249216-12929 2023 935 MOESM1 ESM.pdf-3-IGF1R IGF1R
Study: PMC10249216
